GO Biological Process GeneRIF
Organism: Danio rerio
Source: FishEnrichr
Each entry lists genes linked to the term through PubMed papers that mention both.

gata4, shox2, kcnh6a, lmo7b, rnf207b, popdc2, notch1b, 192346 (regulation of cardiac conduction (GO:1903779))
serpine1, notch1a, dusp6, kdm6ba, fosl2, smad4a, kdm6bb, tbx20 (regulation of cardiac muscle cell proliferation (GO:0060043))
vdac2, kcnh6a, mybpc2b, grem2b, rnf207b, tbx20 (regulation of cardiac muscle contraction (GO:0055117))
vegfaa, vdac2, plcg1, kcnh6a, rnf207b, plekha7a (regulation of cardiac muscle contraction by calcium ion signaling (GO:0010882))
folr, npr2, meox1, gper1, urb2, acd (regulation of cell cycle process (GO:0010564))
192346, cxcl12a, rfng, sgca, snai1b, rac3b (regulation of cell motility (GO:2000145))
armc9, vclb, myo1b, vcla, myo1cb (regulation of cell shape (GO:0008360))
zeb1a, vclb, zeb1b, cdh2, si:busm1-180o5.1, pxna, vcla (regulation of cell-cell adhesion mediated by cadherin (GO:2000047))
cxcl12a, nfe2l2a, prdx1, hdac6, snai1b (regulation of cellular response to drug (GO:2001038))
dre-mir-722, 192346, ctnnb1, gsk3ba, hif1ab, rac2, tnfb, ccr7 (regulation of chemotaxis (GO:0050920))
npvf, gal, prok2, per2, 192346, per1b, noctb, nocta (regulation of circadian rhythm (GO:0042752))
col12a1a, ctnnb1, tp53, col1a1b, col1a2, col1a1a, col12a1b (regulation of collagen biosynthetic process (GO:0032965))
sox10, tfap2a, prps1a, 192346, mitfa, sox5 (regulation of developmental pigmentation (GO:0048070))
dla, dld, rho, fgf3, cnot8 (regulation of dopamine receptor signaling pathway (GO:0060159))
tfap2a, sox3, prdm1a, parp3, and2, and1 (regulation of ectodermal cell fate specification (GO:0042665))
itga8, cav1, rab5aa, pcdh15a, atg5 (regulation of endocytosis (GO:0030100))
trim63a, crhb, foxo1a, ppp3ca, casp3a, 192346 (regulation of endopeptidase activity (GO:0052548))
dre-mir-9-1, serpine1, vegfaa, notch1a, mmp2, mmp9, tmem230a, dll4 (regulation of endothelial cell proliferation (GO:0001936))
mir145, id2a, tbx2b, fgf24, tmem230a, dll4, brca2, grna (regulation of epithelial cell proliferation (GO:0050678))
kif11, pals1a, neurod1, cdh2, cdc14b (regulation of exit from mitosis (GO:0007096))
lbhl, 192346, otx2b, reep6, kif3a, nrl, neurod1, six7 (regulation of eye photoreceptor cell development (GO:0042478))
dre-mir-183, ahr2, smyd1a, rfng, sgca, urb2, rac3b (regulation of gene silencing (GO:0060968))
dre-let-7b, dre-mir-183, eif1axb, tnrc6a, hif1aa (regulation of gene silencing by miRNA (GO:0060964))
sox10, vegfaa, flt1, ranbp9, chd7, dtx4a, grna (regulation of glial cell differentiation (GO:0045685))
sim1a, her2, notch1a, her8a, olig2, rbpja, kmt2a (regulation of gliogenesis (GO:0014013))
dio2, socs1a, stk11, dio3b, dio1 (regulation of gluconeogenesis (GO:0006111))
tp53, nkx2-5, cav1, calr, akt2 (regulation of glucose metabolic process (GO:0010906))
gaa, dre-mir-19b, eng, ctnnb1, gsk3ba, jdp2b, vhl (regulation of glycogen metabolic process (GO:0070873))
lepa, socs1a, stk11, lepb, lepr, foxn3 (regulation of glycolytic process (GO:0006110))
tbx5a, isl1a, nkx2.7, nkx2-5, dusp6 (regulation of heart growth (GO:0060420))
192346, pitx2, spaw, rangrf, atoh8, klf8 (regulation of heart looping (GO:1901207))
nes, spi1b, fbl, smyd5, kdm6ba, prmt2, ezh2, kdm6bb (regulation of histone methylation (GO:0031060))
amigo1, cdh4, cdh2 (regulation of homophilic cell adhesion (GO:1903385))
tlr8, tlr7, rag1, tlr2, tlr3, tlr1 (regulation of immune system process (GO:0002682))
lepa, ptpn6, fgf10a, fgf24, lepb, lepr, ghrl (regulation of insulin secretion (GO:0050796))
fabp2, onecut1, vps33b, fabp1b.1, vps51 (regulation of intestinal lipid absorption (GO:1904729))
smoc2, grhl1, irf6, tmprss4a, grhl3, foxi3a (regulation of keratinocyte differentiation (GO:0045616))
dre-mir-21-1, cat, shha, sod1, aqp1a.1, gli1, hmgcs1, hmox1a (regulation of ketone biosynthetic process (GO:0010566))
mir27b, tp53, yy1a, amfra, socs1a, prickle1b (regulation of lipid biosynthetic process (GO:0046890))
mir27b, tp53, cav1, plxnd1, fitm2, npc1 (regulation of lipid storage (GO:0010883))
